GO0007501 mesodermal cell fate specification
Homo sapiens, miEAA, miRWalk GO mature

microRNAs (6):
hsa-miR-484, hsa-miR-423-5p, hsa-miR-30d-5p, hsa-miR-335-5p, hsa-miR-769-3p, hsa-miR-181a-5p
